# 4-hydroxy-3-methoxy-5-polyprenylbenzoate decarboxylase activity

Organism: Mus musculus
Source: Gene Ontology annotations
Aspect: molecular function
Evidence codes: IBA biological aspect of ancestor; IEA electronic annotation; ISO sequence orthology; ISS sequence or structural similarity

Catalysis of the reaction: a 4-hydroxy-3-methoxy-5-(all-trans-polyprenyl)benzoate + H+ = a 2-methoxy-6-(all-trans-polyprenyl)phenol + CO2.

Genes annotated directly (1):
- Coq4 (coenzyme Q4): enables, IEA; ISS; IBA; ISO

Identifier: GO:0120539
Parent terms: is a carboxy-lyase activity
